GO term: poly(A)+ mRNA export from nucleus
Species: Caenorhabditis elegans
Database: Gene Ontology annotations
Description: The directed movement of poly(A)+ mRNA out of the nucleus into the cytoplasm.
Identifier: GO:0016973
Synonyms: poly(A) mRNA export from nucleus; poly(A)+ mRNA export from cell nucleus; poly(A)+ mRNA export out of nucleus; poly(A)+ mRNA transport from nucleus to cytoplasm; poly(A)+ mRNA-nucleus export
Parent terms: is a mRNA export from nucleus
Aspect: biological process
Evidence codes: IBA biological aspect of ancestor

Genes annotated directly: involved in, IBA (12):
- C27F2.10 (PCI domain-containing protein 2 homolog)
- ddx-19 (RNA helicase)
- F13B12.1 (IWS1-like protein)
- npp-13 (Nuclear pore protein)
- npp-15 (Nuclear pore complex protein 15)
- npp-6 (NUP160 middle TPR domain-containing protein)
- nxf-1 (Nuclear RNA export factor 1)
- nxf-2 (Nuclear RNA export factor 2)
- nxt-1 (NTF2-related export protein)
- ran-1 (GTP-binding nuclear protein ran-1)
- thoc-2 (THO complex subunit 2)
- Y53G8AR.6 (SAP domain-containing protein)
